# neural precursor cell proliferation (GO:0061351)

Organism: Mus musculus
Source: miEAA, GO Annotations mature

microRNAs (1):
mmu-miR-124-3p
